NS.C58 murine sarcoma virus: curated Gene Ontology annotations
Source: UniProt-GOA
Evidence codes: ISS sequence or structural similarity

GTPase activity (molecular function, GO:0003924)
- H-RAS (GTPase HRas): enables, ISS
